microRNA set: interleukin-3 production (GO:0032632)
Species: Mus musculus
Database: miEAA, GO Annotations indirect mature

microRNAs (4):
mmu-miR-362-3p, mmu-miR-329-3p, mmu-miR-717, mmu-miR-3097-3p
